Phenotype: cardiac muscle cell action potential involved in contraction
Species: Danio rerio
Database: ZFIN single-gene phenotypes, by affected structure or process
Description: An action potential that occurs in a cardiac muscle cell and is involved in its contraction.
Identifier: GO:0086002
Parent terms: is a cardiac muscle cell action potential; part of cardiac muscle cell contraction
Child terms with annotated genes: ventricular cardiac muscle cell action potential (2); atrial cardiac muscle cell action potential (3)
Aspect: biological process

Genes whose perturbation gives this phenotype (1):
- kcnh6a (potassium voltage-gated channel subfamily H member 6a): (decreased duration) kcnh6a<m230/m230> ZDB-PUB-161103-6; (decreased duration) kcnh6a<m230/+> ZDB-PUB-161103-6

Further genes annotated to more specific terms (4):
- cand1 (cullin associated and neddylation dissociated 1)
- neurl1aa (neuralized E3 ubiquitin protein ligase 1Aa)
- pkd2 (polycystic kidney disease 2)
- prrx1a (paired related homeobox 1a)
